Organism: Xenopus tropicalis
Source: Gene Ontology annotations
Aspect: cellular component
Evidence codes: ISS sequence or structural similarity

Genes annotated directly (1):
- emc2 (ER membrane protein complex subunit 2): located in, ISS

GO term: extrinsic component of endoplasmic reticulum membrane
The component of the endoplasmic reticulum membrane consisting of gene products and protein complexes that are loosely bound to one of its surfaces, but not integrated into the hydrophobic region.
Identifier: GO:0042406
Synonyms: extrinsic to ER membrane
Parent terms: is a extrinsic component of organelle membrane; part of endoplasmic reticulum membrane
